Gene set: GOBP_NEGATIVE_REGULATION_OF_VIRAL_TRANSCRIPTION
Species: Mus musculus
Database: MSigDB 2026.2.Mm, GO biological process
Description: negative regulation of viral transcription
Exact source: GO:0032897

Members (17):
Trim31, Trim14, Mid2, Trim27, Csprs, Trim62, Trim21, Trim11, Zfp36, Sp100, Ifitm7, Hexim1, Ifitm3, Trim32, Larp7, Trim13, Ifitm6
